Organism: Mus musculus
Source: Mouse Genome Informatics, Mammalian Phenotype annotations of single-gene genotypes

Genes whose perturbation gives this phenotype (2):
- Slc22a7 (solute carrier family 22 (organic anion transporter), member 7): Slc22a7<em1Araka>/Slc22a7<em1Araka> PMID:38815630
- Gramd1c (GRAM domain containing 1C): Gramd1c<tm1a(KOMP)Wtsi>/Gramd1c<tm1a(KOMP)Wtsi> PMID:38694206

Phenotype: abnormal xenobiotic metabolism
any anomaly in the chemical reactions and pathways involving a xenobiotic, including metabolic, catabolic and biosynthetic processes
Identifier: MP:0013275
Parent terms: is a abnormal metabolism; is a abnormal xenobiotic pharmacokinetics
